Organism: Homo sapiens
Source: Harmonizome dataset GeneSigDB Published Gene Signatures
Set type: PubMedID
Association: gene-PubMedID associations by PubMedID of publication reporting gene signature
Measurement: association by data aggregation

Genes (60):
- ACTG2 (actin gamma 2, smooth muscle)
- ADM (adrenomedullin)
- ANXA2 (annexin A2)
- ASCL1 (achaete-scute family bHLH transcription factor 1)
- C3 (complement C3)
- CALD1 (caldesmon 1)
- CCND2 (cyclin D2)
- CD151 (CD151 molecule (Raph blood group))
- CHL1 (cell adhesion molecule L1 like)
- CLDN5 (claudin 5)
- CNN1 (calponin 1)
- CNN2 (calponin 2)
- CNP (2',3'-cyclic nucleotide 3' phosphodiesterase)
- COL1A1 (collagen type I alpha 1 chain)
- COL1A2 (collagen type I alpha 2 chain)
- COL3A1 (collagen type III alpha 1 chain)
- COL6A2 (collagen type VI alpha 2 chain)
- CRMP1 (collapsin response mediator protein 1)
- CX3CR1 (C-X3-C motif chemokine receptor 1)
- FABP7 (fatty acid binding protein 7)
- FBN1 (fibrillin 1)
- FN1 (fibronectin 1)
- GAD1 (glutamate decarboxylase 1)
- GFAP (glial fibrillary acidic protein)
- GPM6A (glycoprotein M6A)
- GREM1 (gremlin 1, DAN family BMP antagonist)
- GRIA2 (glutamate ionotropic receptor AMPA type subunit 2)
- HLA-DRA (major histocompatibility complex, class II, DR alpha)
- HSPG2 (heparan sulfate proteoglycan 2)
- ITGBL1 (integrin subunit beta like 1)
- KRT7 (keratin 7)
- LOX (lysyl oxidase)
- MAP2K3 (mitogen-activated protein kinase kinase 3)
- MYL9 (myosin light chain 9)
- MYO1D (myosin ID)
- NBL1 (NBL1, DAN family BMP antagonist)
- NID2 (nidogen 2)
- NKX2-2 (NK2 homeobox 2)
- OLFM1 (olfactomedin 1)
- PFKP (phosphofructokinase, platelet)
- PHLDA2 (pleckstrin homology like domain family A member 2)
- PLP1 (proteolipid protein 1)
- PMP2 (peripheral myelin protein 2)
- PTPRZ1 (protein tyrosine phosphatase receptor type Z1)
- RASSF2 (Ras association domain family member 2)
- RGS1 (regulator of G protein signaling 1)
- RNASE1 (ribonuclease A family member 1, pancreatic)
- S100A11 (S100 calcium binding protein A11)
- S100B (S100 calcium binding protein B)
- SERPINE1 (serpin family E member 1)
- SERPINH1 (serpin family H member 1)
- SNAP25 (synaptosome associated protein 25)
- SNX10 (sorting nexin 10)
- SPOCK2 (SPARC (osteonectin), cwcv and kazal like domains proteoglycan 2)
- STAT1 (signal transducer and activator of transcription 1)
- STC2 (stanniocalcin 2)
- SYT11 (synaptotagmin 11)
- TAGLN2 (transgelin 2)
- THBS1 (thrombospondin 1)
- TRAM2 (translocation associated membrane protein 2)

Gene set: 19523942-Table1
Study: PMID:19523942
Link: http://genesigdb.org/genesigdb/signaturedetail.jsp?signatureId=19523942-Table1
